Organism: Candida albicans SC5314
Source: Gene Ontology annotations
Aspect: biological process
Evidence codes: IBA biological aspect of ancestor

Genes annotated directly (1):
- NUF2 (kinetochore-associated Ndc80 complex subunit): involved in, IBA

Further genes annotated to more specific terms (18):
BUB1, CAALFM_C101180CA, CAALFM_C205900WA, CAALFM_C402820WA, CAALFM_C406150CA, CAALFM_CR02680WA, CDC5, CSM1, ESP1, HRR25, HTA1, IPL1, KAR3, PDS5, PPH21, SPO11, STU2, TPD3

GO term: meiotic chromosome segregation
The process in which genetic material, in the form of chromosomes, is organized into specific structures and then physically separated and apportioned to two or more sets during M phase of the meiotic cell cycle.
Identifier: GO:0045132
Parent terms: is a nuclear chromosome segregation; is a meiotic cell cycle process; part of meiotic nuclear division
Child terms with annotated genes: meiotic chromosome movement towards spindle pole (5); homologous chromosome segregation (13); meiotic sister chromatid segregation (2); meiotic chromosome separation (1); meiotic metaphase chromosome alignment (5); meiotic spindle assembly (1)
